microRNA set: Toxicity
Species: Homo sapiens
Database: miEAA, TAM Function precursor

microRNAs (36):
hsa-mir-192, hsa-mir-103b-1, hsa-mir-26a-2, hsa-mir-224, hsa-mir-1-1, hsa-mir-29b-2, hsa-mir-4701, hsa-mir-103b-2, hsa-mir-6720, hsa-mir-206, hsa-mir-16-1, hsa-mir-5583-1, hsa-mir-126, hsa-mir-103a-2, hsa-mir-144, hsa-mir-214, hsa-mir-1-2, hsa-mir-1262, hsa-mir-29a, hsa-mir-331, hsa-mir-1323, hsa-mir-29b-1, hsa-mir-107, hsa-mir-34a, hsa-mir-150,
hsa-mir-16-2, hsa-mir-5583-2, hsa-mir-4654, hsa-mir-26a-1, hsa-mir-574, hsa-mir-15b, hsa-mir-21, hsa-mir-103a-1, hsa-mir-4715, hsa-mir-145, hsa-mir-27a
